Compound: PD227153
Species: Homo sapiens
Database: Probes & Drugs

Targets (11):
- SENP6 (SUMO specific peptidase 6): biochemical pActivity 4.85
- MAPT (microtubule associated protein tau): biochemical pActivity 4.65
- CASP3 (caspase 3): biochemical pActivity 4.82
- AMPC: biochemical pActivity 4.0
- KDM4E (lysine demethylase 4E): biochemical pActivity 4.45
- RAB9A (RAB9A, member RAS oncogene family): biochemical pActivity 5.6
- NPC1 (NPC intracellular cholesterol transporter 1): biochemical pActivity 5.45
- SMN1 (survival of motor neuron 1, telomeric): biochemical pActivity 4.8
- SENP8 (SUMO peptidase family member, NEDD8 specific): biochemical pActivity 4.6
- LMNA (lamin A/C): biochemical pActivity 7.45
- SENP7 (SUMO specific peptidase 7): biochemical pActivity 5.32
